# Natural killer cell, Skin, Melanoma

Organism: Mus musculus
Source: CellMarker 2.0
Tissue: Skin
Condition: Melanoma

Marker genes (1):
- Nkg7 (natural killer cell group 7 sequence): experiment (PMID 30462277)

Cell Ontology: CL:0000623
Papers: scFTD-seq: freeze-thaw lysis based, portable approach toward highly distributed single-cell 3' mRNA profiling. Nucleic acids research 2019 (PMID 30462277)
